Organism: Mus musculus
Source: miEAA, NPInter mature

microRNAs (6):
mmu-miR-140-3p, mmu-miR-29b-1-5p, mmu-miR-301b-3p, mmu-miR-409-3p, mmu-miR-452-3p, mmu-miR-876-3p

microRNA set: Dnm3
